centronuclear myopathy 5
Danio rerio, Alliance of Genome Resources disease annotations

An autosomal recessive centronuclear myopathy characterized by severe neonatal hypotonia, respiratory insufficiency, and difficulty feeding that has material basis in homozygous or compound heterozygous mutation in SPEG on 2q35.

Identifier: DOID:0111222
Synonyms: CNM5; SPEG-RELATED CONDITION; SPEG-RELATED CONGENITAL MYOPATHY; SPEG-RELATED DISORDERS
Parent terms: is a autosomal recessive centronuclear myopathy
Evidence codes: IEA electronic annotation

Associated genes (2):
- spega (striated muscle enriched protein kinase a): implicated via orthology, IEA based on SPEG (Hsa)
- spegb (striated muscle enriched protein kinase b): implicated via orthology, IEA based on SPEG (Hsa)
